Mayaro virus full_polyprotein 1..1819
Homo sapiens, Enrichr library Virus-Host PPI P-HIPSTer 2020

Set type: human proteins that interact, or are predicted to interact, with a virus or viral protein
Resource: http://phipster.org/

Genes (21):
BAG3 BRCA1 CBX5 CTNNB1 ELAVL1 ESR1 GRB2 ITGA4 PFAS RB1 SFN SIRT1 STAT1 TERF1 TERF2 YWHAB YWHAE YWHAG YWHAH YWHAQ YWHAZ
